Organism: Mus musculus
Source: DIANA-TarBase v9

Targets supported by HITS-CLIP (6):
Abl2, Cdv3, Cul2, H3c6, Hyou1, Ptdss1

microRNA: mmu-miR-6973b-5p
